# sarcolemma

Organism: Xenopus tropicalis
Source: Gene Ontology annotations
Aspect: cellular component
Evidence codes: IBA biological aspect of ancestor; IEA electronic annotation; ISS sequence or structural similarity

The outer membrane of a muscle cell, consisting of the plasma membrane, a covering basement membrane (about 100 nm thick and sometimes common to more than one fiber), and the associated loose network of collagen fibers.

Genes annotated directly (3):
- actn1 (actinin alpha 1): located in, ISS
- popdc1 (popeye domain cAMP effector 1): located in, ISS; IEA
- trim72 (tripartite motif containing 72, E3 ubiquitin protein ligase): located in, ISS; IEA | is active in, IBA

Genes annotated directly: located in, IEA | is active in, IBA (10):
atp1a1, cav3, dag1, des, dmd.3, plec, sgcb, sgcd, sgcg, sgcz

Genes annotated directly: located in, IEA (29):
- stac2 (SH3 and cysteine rich domain 2)
- stac (SH3 and cysteine rich domain)
- stac3 (SH3 and cysteine rich domain 3)
- kcnb1 (potassium channel, voltage gated Shab related subfamily B, member 1)
- slmap (sarcolemma associated protein)
- slc2a11l2 (solute carrier family 2, facilitated glucose transporter member 11-like 2)
- slc2a11.3 (solute carrier family 2, facilitated glucose transporter member 11 gene 3)
- cacnb2 (calcium channel, voltage-dependent, beta 2 subunit)
- cacna1c (calcium channel, voltage-dependent, L type, alpha 1C subunit)
- dysf (dysferlin)
- slc2a5 (solute carrier family 2 member 5)
- fxyd1 (FXYD domain containing ion transport regulator 1)
- rtn2 (reticulon 2)
- cacng1 (calcium channel, voltage-dependent, gamma subunit 1)
- sgca (sarcoglycan alpha)
- cdh2 (cadherin 2)
- LOC100487834 (aquaporin-4)
- cacnb1 (calcium channel, voltage-dependent, beta 1 subunit)
- nos1 (nitric oxide synthase 1)
- sgce (sarcoglycan epsilon)
- slc2a11.2 (solute carrier family 2 member 11 gene 2)
- vcl (vinculin)
- cib2 (calcium and integrin binding family member 2)
- atp1a3 (ATPase, Na+/K+ transporting, alpha 3 polypeptide)
- aqp4 (aquaporin 4)
- atp1a2 (ATPase, Na+/K+ transporting, alpha 2 polypeptide)
- XB5993457 (provisional ortholog of aquaporin 4)
- obscn (obscurin, cytoskeletal calmodulin and titin-interacting RhoGEF)
- slc2a11 (solute carrier family 2 member 11)

Genes annotated directly: is active in, IBA (14):
synm, pgm5, cav2, slc8a3, cav3.2, snta1, XB5932841, slc8a2, LOC100487899, cav1, sspn, slc8a1, popdc3, popdc2

Further genes annotated to more specific terms (7):
ank3, ank2, cacng6, cacna2d1, kcnj2, stbd1, scn5a

Identifier: GO:0042383
Parent terms: is a plasma membrane
Child terms with annotated genes: T-tubule (13)
